# anterior neural rod

Organism: Danio rerio
Source: ZFIN single-gene phenotypes, by affected structure or process
Aspect: zebrafish anatomy

Rostral portion of the neural rod.  Develops into the anterior neural tube.

Genes whose perturbation gives this phenotype (3):
- amer1 (APC membrane recruitment protein 1): (increased distribution) WT + MO3-amer1 ZDB-PUB-190712-5; (increased distribution) WT + MO2-amer1 ZDB-PUB-190712-5; (spatial pattern) WT + MO3-amer1 ZDB-PUB-190712-5; 1 more
- ctnnb2 (catenin, beta 2): (decreased amount) WT + MO2-ctnnb2 ZDB-PUB-190712-5; (spatial pattern) WT + MO2-ctnnb2 ZDB-PUB-190712-5
- stag2b (STAG2 cohesin complex component b): (decreased amount) stag2b<nz207/nz207> (WIK) ZDB-PUB-201229-41

Further genes annotated to more specific terms (5):
- fgf8a (fibroblast growth factor 8a)
- myo1g (myosin IG)
- rcor1 (REST corepressor 1)
- vrtn (vertebrae development associated)
- zfyve9a (zinc finger, FYVE domain containing 9a)

Identifier: ZFA:0007031
Parent terms: is a anatomical entity; is a portion of tissue; part of neural rod
Child terms with annotated genes: midbrain neural rod (2); forebrain neural rod (4)
